# GRK5 (G protein-coupled receptor kinase 5)

Organism: Homo sapiens
Source: KEA3, Cheng.PPI library
Content: binding partners compiled by Cheng and colleagues

Interacting proteins (20):
- SNCG (synuclein gamma)
- BDKRB2 (bradykinin receptor B2)
- SNCB (synuclein beta)
- OXTR (oxytocin receptor)
- AVPR2 (arginine vasopressin receptor 2)
- AGTR1 (angiotensin II receptor type 1)
- ADRB2 (adrenoceptor beta 2)
- RCVRN (recoverin)
- TBXA2R (thromboxane A2 receptor)
- AVPR1A (arginine vasopressin receptor 1A)
- CABP1 (calcium binding protein 1)
- GIT1 (GIT ArfGAP 1)
- DLGAP2 (DLG associated protein 2)
- TACR1 (tachykinin receptor 1)
- CAV1 (caveolin 1)
- CALM1 (calmodulin 1)
- SALL1 (spalt like transcription factor 1)
- CHRM2 (cholinergic receptor muscarinic 2)
- AVPR1B (arginine vasopressin receptor 1B)
- SNCA (synuclein alpha)
